Organism: Homo sapiens
Source: Harmonizome dataset DisGeNET Gene-Disease Associations
Set type: disease
Association: gene-disease associations curated from genetic association studies
Measurement: genetic association by data aggregation from genome-wide association and other genetic association studies

Genes (89):
BRAF, BCL2L11, CLU, NFE2L2, ABCB1, TGFBR2, FOXO1, CLUH, TRPM8, CTNNB1, MTOR, GDF15, H3-4, ADH1C, TP53, RNF43, RSPO1, MT-CO1, GRIA1, PAG1, SMN2, ACTB, STC1, MLH1, CALR,
MGMT, GNAS, VEGFA, EZH2, ICAM1, MUC2, PCBP4, TLE1, RSPO2, OPN1LW, BEX4, MUC5AC, SEPTIN9, MSH2, LEFTY1, EIF3E, PTGS1, CDKN1A, PIEZO1, HDAC7, KLK6, PIK3CA, PRDX2, AQP1, POTEF,
KRT7, RPL13A, PTPRK, HIF1A, TGFB1, EPHB2, MMUT, HDAC1, NRAS, MUC6, BBC3, GAPDH, MAPK8, TRPV1, TUBA1B, HDAC2, ERBB2, ABCG2, KRAS, PTPRD, APC, EIF4E, EGFR, PTCH1, RSPO3,
HDAC9, ACKR5, CREBBP, ATP2A3, SP1, ADH1B, E2F1, NOS1, TRIM21, LHCGR, SMAD2, NOS2, SMN1, IRAK1

Gene list: Traditional Serrated Adenoma
Link: https://www.disgenet.org/browser/0/1/0/C1266025
